# TG(20:2n6/14:0/18:3(9Z,12Z,15Z))

Organism: Homo sapiens
Source: Harmonizome dataset HMDB Metabolites of Enzymes
Set type: metabolite
Association: protein-metabolite associations by manual literature curation
Measurement: association by literature curation

Genes (34):
LIPA APOC3 LIPG CES1 MOGAT2 APOA1 CETP P4HB MOGAT1 PNLIPRP1 LIPF LIPE SLC27A1 APOA4 CEL APOA5 MGLL PNPLA3 DGAT2 PNPLA4 DGAT1 LPL CD36 CPT1B MOGAT3
PNLIP CPT1A MTTP APOB APOE LIPC PNLIPRP2 CPT2 PLB1

Link: http://www.hmdb.ca/metabolites/HMDB53270
